# ZSCAN5B (zinc finger and SCAN domain containing 5B)

Organism: Homo sapiens
Source: ChEA3, ARCHS4 co-expression library
Content: the 300 genes whose expression follows the factor's most closely across public RNA-seq samples

Co-expressed genes (300):
PRAMEF15, TPRX1, PRAMEF6, PRAMEF4, DUXA, PRAMEF25, TPRX2, PRAMEF5, PRAMEF9, PRAMEF19, PRAMEF27, PRAMEF22, PRAMEF11, ZNF735, HNRNPCL3, PRAMEF26, PRAMEF18, PRAMEF20, KHDC1P1, LEUTX, ZSCAN4, C1DP4, MBD3L2, FOXR1, C1DP2,
UBTFL5, DUXB, ZNF280A, KLF17, ZIM3, UBTFL3, ZNF679, DPRX, SNAI1P1, HNRNPCL4, ARGFX, MBD3L5, PRAMEF17, BECN2, SSU72L5, ZNF723, PRAMEF33, PRR23B, PRAMEF10, HNRNPCL1, BRDT, KHDC1L, SSU72L2, DPPA3, DPPA3P2,
SSU72L4, CCNE1, TRIM75, PRELID3BP4, PRAMEF12, PRAMEF14, HNRNPCL2, RFPL4A, MBD3L3, IL17B, KHDC3L, SSU72L6, CCNA1, SOX15, UBTFL2, DPPA5, SSU72L3, PRAMEF2, PRAMEF28P, PRSS58, RFPL4AL1, TRIM51BP, ATP1B3P1, FIGLA, PRAMEF30P,
PRAMEF8, ATP5PBP7, UBTFL1, TRIM60, ACTL8, PRAMEF36P, ARL4D, KDM4E, PKD1L3, ZSCAN5C, PRAMEF13, GDF9, GIP, PRAMEF1, RFPL1, SIAH1, PRAMEF35P, TRIM53AP, ZNF296, MFSD2A, TRIM64FP, RFPL2, FAM90A28P, NAA11, CFAP58,
PRAMEF7, PDCL3, TRIM43B, OOSP2, ALG1L15P, MBD3L4, TRIAP1P1, NANOGNB, MAJIN, ZNF728, TRIM51FP, SERTAD3, SNAPC2, SSX4, SSX4B, C1DP3, ZP4, ZNF705D, ALPG, MKRN4P, ZNF733P, EIF4A3P1, FAM90A27P, TRIM43, GATA6,
TRIM53CP, BIK, RPS17P11, ABCC6P1, PRAMEF34P, TMEM92, TRIM61, ZP2, FRG2EP, TCF24, GPATCH3, IGHEP1, TRIM49, TRIM64DP, ELOBP2, TRIM49C, GINS3, TRIM51, LYPD4, RFPL4B, YRDC, SLC6A5, TRIM49D2, TRIM49D1, AURKC,
SSU72L1, PABPN1L, KLF18, AMD1, MFAP1, FRAT2, ZNF734P, OOEP, CCNB1, SSX2, TRIM43CP, HDGFL1, FAM151A, UBTFL7, NLRP13, IZUMO1R, ZNF479, SSU72P6, DPPA2, MAGEA2, BZW1P2, OR8G5, PADI6, H1-7, MED26,
ZNF705G, TRIM51CP, SPMIP9, MAGEA12, ZSCAN5DP, VN2R19P, TOR1B, CUL2, CT47B1, SSX2B, FRG2B, HYLS1, SERTAD1, KLHL11, UBE2C, NUFIP1, ZNF394, SSX6P, TRIM64, KHDC1, PRSS41, FOXO1B, SPATA2, TAFA3, TFB2M,
ZNF534, RRM2, H1-1, YY1, NRBF2, UBTFL6, FMR1NB, YPEL2, IGHVII-44-2, SLC35E4, CENPA, TAS1R1, MSRA, HHLA2, TIMM8A, USP7, TRIM48, DDIAS, RPL10L, NLRP4, RBMY1J, ZNF705A, MAGEA6, RHEBL1, ZNF597,
EID3, DBR1, MPC1L, FBXO36P1, FBXO5, CPEB1, TBPL1, PRAMEF31P, FRG2C, ZP3, MEIKIN, DDI2, CDR2, FAM162B, HIPK4, RPS13, HSF2BP, FTHL17, PCP4L1, CCDC178, ZNF878, FAM90A24, OR8G3, SPDYC, DNAJC15,
TRIM49B, STIL, FAM90A12, WDR47, CDC25A, NLRP11, LRRC38, TAF13, CDKN2AIP, PARL, ZNF668, ZNF716, DCLRE1B, CLP1, ABCF2, ZNF705EP, EIF4A3, NLRP9, FRG2, EIF1AD, MED15P1, TEX19, SAP18, TLE6, PRR23A,
THAP11, FAM90A13, ZNF581, HJURP, COX4I2, OR5A1, KIF2C, CCNYL1, TCL1A, GBX2, NOL9, TOPORS, SPMAP2, ZFYVE1, RNF4, ATG14, CLPP, PPRC1, ZNF473, TTC9C, RFK, FBXL12, RPSAP3, RPP25, CT47A10
